U4atac snRNA binding
Canis lupus familiaris, Gene Ontology annotations

Binding to a U4atac small nuclear RNA (U4atac snRNA).

Identifier: GO:0030622
Parent terms: is a snRNA binding
Aspect: molecular function
Evidence codes: IEA electronic annotation

Genes annotated directly (2):
- GEMIN5 (gem nuclear organelle associated protein 5): enables, IEA
- PRPF31 (pre-mRNA processing factor 31): enables, IEA
